Set: AZD7762
Species: Homo sapiens
Database: KEA3, KinomeScan library
Content: kinases bound by a drug in KINOMEscan assays

Kinases bound (302):
AAK1, ABL1, ABL2, ACVR1, ACVR1B, ACVR2A, ACVR2B, AKT1, ALK, AMPK, ANKK1, AURKA, AURKB, AURKC, AXL, BLK, BMP2K, BMPR1A, BMPR1B, BMPR2, BMX, BRSK1, BRSK2, BTK, CAMK1,
CAMK1D, CAMK1G, CAMK2A, CAMK2B, CAMK2G, CAMKK2, CDK7, CDKL1, CHEK1, CHEK2, CHUK, CIT, CLK1, CLK2, CLK4, CSF1R, CSK, CSNK1A1, CSNK1A1L, CSNK1D, CSNK1E, CSNK1G3, CSNK2A1, CSNK2A2, DAPK1,
DAPK2, DAPK3, DCLK1, DCLK2, DDR1, DDR2, DMPK, DSTYK, DYRK1A, DYRK1B, DYRK2, EGFR, EIF2AK2, EIF2AK4, EPHA1, EPHA2, EPHA3, EPHA4, EPHA5, EPHA6, EPHA7, EPHA8, EPHB1, EPHB2, EPHB4,
EPHB6, ERBB2, ERBB3, ERBB4, ERN1, FER, FES, FGFR1, FGFR2, FGFR3, FGFR4, FGR, FLT3, FLT4, FRK, FYN, GAK, GRK1, GRK4, GRK7, GSK3B, HCK, HIPK1, HIPK2, HIPK3,
HIPK4, IGF1R, IKBKB, IKBKE, INSR, INSRR, IRAK1, IRAK3, IRAK4, ITK, JAK1, JAK2, JAK3, KC1G1, KC1G2, KCC2D, KGP1, KGP2, KIT, KKCC1, KPCD, KPCD1, KPCD2, KPCD3, KPCE,
KPCI, KPCL, KPCT, LATS1, LATS2, LCK, LRRK2, LTK, LYN, M3K12, M3K13, M3K2, M3K5, M3K6, M4K1, M4K3, MAP3K10, MAP3K11, MAP3K15, MAP3K19, MAP3K20, MAP3K3, MAP3K4, MAP3K7, MAP3K9,
MAP4K2, MAP4K4, MAP4K5, MAPK15, MAPK8, MAPKAPK2, MAPKAPK5, MARK1, MARK2, MARK3, MARK4, MAST1, MATK, MELK, MERTK, MET, MINK1, MK09, MKNK1, MKNK2, MLCK, MP2K1, MP2K2, MP2K3, MP2K4,
MP2K5, MP2K6, MST1, MST1R, MUSK, MYLK, MYO3A, MYO3B, NDR1, NEK1, NEK3, NEK4, NIM1K, NTRK1, NTRK2, NTRK3, NUAK1, NUAK2, OSR1, PAK1, PAK2, PAK3, PAK4, PAK5, PAK6,
PDPK1, PFCDPK1, PGFRA, PGFRB, PHKG1, PHKG2, PIK3C2B, PIK3CA, PIM1, PIM3, PIP4K2B, PIP5K1A, PIP5K1C, PKAC, PKMYT1, PKN1, PKN2, PKNB, PLK1, PLK2, PLK3, PLK4, PRKX, PRP4K, PTK2,
PTK2B, PTK6, RET, RIOK1, RIOK2, RIOK3, RIPK2, RIPK4, ROCK1, ROCK2, ROS1, RPS6KA1, RPS6KA2, RPS6KA3, RPS6KA4, RPS6KA5, RPS6KA6, RPS6KB1, SBK1, SBK3, SGK3, SIK1, SIK2, SIK3, SLC12A7,
SLK, SNRK, SRC, SRMS, SRPK1, SRPK2, SRPK3, STK10, STK11, STK16, STK17A, STK17B, STK24, STK25, STK26, STK3, STK32A, STK32B, STK33, STK35, STK38L, STK39, SYK, TAOK1, TAOK2,
TAOK3, TBK1, TEC, TEK, TESK1, TGFBR1, TGFBR2, TIE1, TLK1, TLK2, TNIK, TNK1, TNK2, TNNI3K, TSSK1B, TTK, TXK, TYK2, TYRO3, ULK1, ULK2, ULK3, VGFR1, VGFR2, WEE1,
YES1, ZAP70
